Organism: Candidozyma auris
Source: Gene Ontology annotations
Aspect: biological process
Evidence codes: IEA electronic annotation

Genes annotated directly (2):
- B9J08_001875: acts upstream of or within, IEA
- B9J08_003632: acts upstream of or within, IEA

GO term: canonical glycolysis
The glycolytic process that begins with the conversion of glucose to glucose-6-phosphate by glucokinase activity. Glycolytic processes are the chemical reactions and pathways resulting in the breakdown of a carbohydrate into pyruvate, with the concomitant production of a small amount of ATP.
Identifier: GO:0061621
Parent terms: is a glucose catabolic process; is a glycolytic process through glucose-6-phosphate
